Organism: Rattus norvegicus
Source: Reactome, Enrichment Map gene sets
Note: members projected from human orthologs

Genes (48):
Cul4a, Cul4b, Ddb1, Dtl, Isg15, Mad2l2, Nploc4, Pclaf, Pcna, Pold1, Pold2, Pold3, Pold4, Pole, Pole2, Pole3, Pole4, Polh, Poli, Polk, Rad18, Rbx1, Rchy1, Rev1, Rev3l,
Rfc1, Rfc2, Rfc3, Rfc4, Rfc5, Rpa1, Rpa2, Rpa3, Rps27a, Sprtn, Trim25, Uba7, Ubb, Ubbl1, Ubc, Ube2b, Ube2l6, Ufd1, Usp1, Usp10, Usp43, Vcp, Wdr48

Pathway: DNA Damage Bypass
Identifier: 10184211
